IRS2 (Homo sapiens): relations recorded in MSigDB transcription factor motif sets

IRS2 has its expression controlled by IRF1; NF1; RFX1; SP1.